# RQC complex (GO:1990112)

Organism: Homo sapiens
Source: miEAA, GO Annotations indirect mature

microRNAs (11):
hsa-miR-23a-3p, hsa-miR-19b-3p, hsa-miR-877-3p, hsa-miR-23b-3p, hsa-miR-16-5p, hsa-miR-101-3p, hsa-miR-30a-5p, hsa-miR-155-5p, hsa-miR-877-5p, hsa-miR-454-3p, hsa-miR-335-5p
